Pongo pygmaeus: curated Gene Ontology annotations (part 1 of 3)
Source: UniProt-GOA
Evidence codes: IDA direct assay; ISS sequence or structural similarity

DNA cytosine deamination (biological process, GO:0070383)
- APOBEC3H (DNA dC->dU-editing enzyme APOBEC-3H): involved in, ISS

DNA damage response (biological process, GO:0006974)
- MYC (Myc proto-oncogene protein): involved in, ISS

DNA damage response, signal transduction by p53 class mediator (biological process, GO:0030330)
- ATRX (Chromatin remodeler ATRX): involved in, ISS

DNA repair (biological process, GO:0006281)
- APEX1 (DNA repair nuclease/redox regulator APEX1): involved in, ISS

ERK1 and ERK2 cascade (biological process, GO:0070371)
- SOX9 (Transcription factor SOX-9): involved in, ISS

G protein-coupled acetylcholine receptor signaling pathway (biological process, GO:0007213)
- CHRM3 (Muscarinic acetylcholine receptor M3): involved in, ISS

G protein-coupled receptor signaling pathway (biological process, GO:0007186)
- HRH1 (Histamine H1 receptor): involved in, ISS
- FSHB (Follitropin subunit beta): involved in, ISS

G1/S transition of mitotic cell cycle (biological process, GO:0000082)
- MYC: involved in, ISS

GABA catabolic process (biological process, GO:0009450)
- ALDH5A1 (Succinate-semialdehyde dehydrogenase, mitochondrial): involved in, ISS

MAPK cascade (biological process, GO:0000165)
- MYC: involved in, ISS

Rab protein signal transduction (biological process, GO:0032482)
- GDI1 (Rab GDP dissociation inhibitor alpha): involved in, ISS

Rho protein signal transduction (biological process, GO:0007266)
- ADGRG1 (Adhesion G protein-coupled receptor G1): involved in, ISS

Rho-activating G protein-coupled receptor signaling pathway (biological process, GO:0160221)
- ADGRG1: involved in, ISS

Sertoli cell differentiation (biological process, GO:0060008)
- SOX9: involved in, ISS

T cell apoptotic process (biological process, GO:0070231)
- CLC (Galectin-10): involved in, ISS

T cell differentiation (biological process, GO:0030217)
- LEP (Leptin): involved in, ISS

[2Fe-2S] cluster assembly (biological process, GO:0044571)
- NDUFAB1 (Acyl carrier protein, mitochondrial): involved in, ISS

actin filament polymerization (biological process, GO:0030041)
- ANG (Angiogenin): involved in, ISS

activation of innate immune response (biological process, GO:0002218)
- PQBP1 (Polyglutamine-binding protein 1): involved in, ISS
- TRIM5 (Tripartite motif-containing protein 5): involved in, ISS

activation of protein kinase B activity (biological process, GO:0032148)
- PPIA (Peptidyl-prolyl cis-trans isomerase A): involved in, ISS

activation of protein kinase C activity (biological process, GO:1990051)
- LEP: involved in, ISS

adenylate cyclase-inhibiting G protein-coupled receptor signaling pathway (biological process, GO:0007193)
- MRGPRX2 (Mas-related G protein-coupled receptor member X2): involved in, ISS

adenylate cyclase-inhibiting serotonin receptor signaling pathway (biological process, GO:0007198)
- HTR1A (5-hydroxytryptamine receptor 1A): involved in, ISS

adrenal gland development (biological process, GO:0030325)
- NR0B1 (Nuclear receptor subfamily 0 group B member 1): involved in, ISS

alternative mRNA splicing, via spliceosome (biological process, GO:0000380)
- PQBP1: involved in, ISS

ammonium transmembrane transport (biological process, GO:0072488)
- RHBG (Ammonium transporter Rh type B): involved in, ISS
- RHAG (Ammonium transporter Rh type A): involved in, ISS

angiogenesis (biological process, GO:0001525)
- ADGRG1: involved in, ISS
- ANG: involved in, ISS

apoptotic process (biological process, GO:0006915)
- PPIA: involved in, ISS

arachidonate metabolic process (biological process, GO:0019369)
- GPX4 (Phospholipid hydroperoxide glutathione peroxidase): involved in, ISS
- GPX1 (Glutathione peroxidase 1): involved in, ISS

auditory receptor cell stereocilium organization (biological process, GO:0060088)
- SOD1 (Superoxide dismutase [Cu-Zn]): involved in, ISS

axonogenesis (biological process, GO:0007409)
- PAK3 (Serine/threonine-protein kinase PAK 3): involved in, ISS

behavioral fear response (biological process, GO:0001662)
- HTR1A: involved in, ISS

bone growth (biological process, GO:0098868)
- LEP: involved in, ISS

brain development (biological process, GO:0007420)
- BGLAP (Osteocalcin): involved in, ISS
- NDUFS4 (NADH dehydrogenase [ubiquinone] iron-sulfur protein 4, mitochondrial): involved in, ISS

calcium-dependent cell-cell adhesion (biological process, GO:0016339)
- SELL (L-selectin): involved in, ISS

calcium-mediated signaling (biological process, GO:0019722)
- DEFB1 (Beta-defensin 1): involved in, ISS

carbohydrate derivative biosynthetic process (biological process, GO:1901137)
- FUT3 (3-galactosyl-N-acetylglucosaminide 4-alpha-L-fucosyltransferase FUT3): involved in, ISS

cardiolipin acyl-chain remodeling (biological process, GO:0035965)
- TAFAZZIN (Tafazzin): involved in, ISS

cardiolipin metabolic process (biological process, GO:0032048)
- TAFAZZIN: involved in, ISS

cartilage condensation (biological process, GO:0001502)
- SOX9: involved in, ISS

cartilage development (biological process, GO:0051216)
- SOX9: involved in, ISS

caudate nucleus development (biological process, GO:0021757)
- FOXP2 (Forkhead box protein P2): involved in, ISS

cell adhesion (biological process, GO:0007155)
- ADGRG1: involved in, ISS

cell adhesion molecule production (biological process, GO:0060352)
- PPIA: involved in, ISS

cell fate specification (biological process, GO:0001708)
- SOX9: involved in, ISS

cell junction assembly (biological process, GO:0034329)
- OPHN1 (Oligophrenin-1): involved in, ISS

cell migration (biological process, GO:0016477)
- ADGRG1: involved in, ISS
- MRGPRX2: involved in, ISS

cell-cell signaling (biological process, GO:0007267)
- GJB2 (Gap junction beta-2 protein): involved in, ISS

cellular respiration (biological process, GO:0045333)
- NDUFS1 (NADH-ubiquinone oxidoreductase 75 kDa subunit, mitochondrial): involved in, ISS

cellular response to BMP stimulus (biological process, GO:0071773)
- SOX9: involved in, ISS

cellular response to epidermal growth factor stimulus (biological process, GO:0071364)
- SOX9: involved in, ISS

cellular response to exogenous dsRNA (biological process, GO:0071360)
- PQBP1: involved in, ISS

cellular response to heparin (biological process, GO:0071504)
- SOX9: involved in, ISS

cellular response to histamine (biological process, GO:0071420)
- HRH1: involved in, ISS

cellular response to hydroxyurea (biological process, GO:0072711)
- ATRX: involved in, ISS

cellular response to insulin stimulus (biological process, GO:0032869)
- BGLAP: involved in, ISS

cellular response to leptin stimulus (biological process, GO:0044320)
- LEP: involved in, ISS

cellular response to mechanical stimulus (biological process, GO:0071260)
- SOX9: involved in, ISS

cellular response to oxidative stress (biological process, GO:0034599)
- PPIA: involved in, ISS
- SOD2 (Superoxide dismutase [Mn], mitochondrial): involved in, ISS

cellular response to oxygen levels (biological process, GO:0071453)
- NDUFS2 (NADH dehydrogenase [ubiquinone] iron-sulfur protein 2, mitochondrial): involved in, ISS

cellular response to transforming growth factor beta stimulus (biological process, GO:0071560)
- SOX9: involved in, ISS

central nervous system development (biological process, GO:0007417)
- ALDH5A1: involved in, ISS

ceramide metabolic process (biological process, GO:0006672)
- FUT5 (4-galactosyl-N-acetylglucosaminide 3-alpha-L-fucosyltransferase FUT5): involved in, ISS

cerebral cortex radial glia-guided migration (biological process, GO:0021801)
- ADGRG1: involved in, ISS

cholesterol efflux (biological process, GO:0033344)
- APOE (Apolipoprotein E): involved in, ISS

chondrocyte differentiation (biological process, GO:0002062)
- SOX9: involved in, ISS

chondrocyte differentiation involved in endochondral bone morphogenesis (biological process, GO:0003413)
- SOX9: involved in, ISS

chondrocyte hypertrophy (biological process, GO:0003415)
- SOX9: involved in, ISS

chromatin organization (biological process, GO:0006325)
- ATRX: involved in, ISS

chromatin remodeling (biological process, GO:0006338)
- SOX9: involved in, ISS
- MYC: involved in, ISS

chromosome organization (biological process, GO:0051276)
- MYC: involved in, ISS

chylomicron remnant clearance (biological process, GO:0034382)
- APOE: involved in, ISS

cilium movement (biological process, GO:0003341)
- DNAAF4 (Dynein axonemal assembly factor 4): involved in, ISS

circadian rhythm (biological process, GO:0007623)
- NDUFA9 (NADH dehydrogenase [ubiquinone] 1 alpha subcomplex subunit 9, mitochondrial): involved in, ISS

cochlea morphogenesis (biological process, GO:0090103)
- SOX9: involved in, ISS

cognition (biological process, GO:0050890)
- BGLAP: involved in, ISS

complement activation (biological process, GO:0006956)
- C6 (Complement component C6): involved in, ISS

complement activation, GZMK pathway (biological process, GO:0160257)
- C2 (Complement C2): involved in, ISS
- C6: involved in, ISS

complement activation, alternative pathway (biological process, GO:0006957)
- CFB (Complement factor B): involved in, ISS

complement activation, classical pathway (biological process, GO:0006958)
- C2: involved in, ISS

complement activation, lectin pathway (biological process, GO:0001867)
- C2: involved in, ISS

cytoplasmic stress granule assembly (biological process, GO:0034063)
- ANG: involved in, ISS

defense response to Gram-negative bacterium (biological process, GO:0050829)
- DEFB118 (Defensin beta 118): involved in, ISS
- DEFB1: involved in, ISS

defense response to Gram-positive bacterium (biological process, GO:0050830)
- DEFB118: involved in, ISS
- DEFB1: involved in, ISS
- MYD88 (Myeloid differentiation primary response protein MyD88): involved in, ISS

defense response to virus (biological process, GO:0051607)
- RNASE2 (Non-secretory ribonuclease): involved in, IDA in interaction with taxon 208895 PMID:9826755
- PQBP1: involved in, ISS
- APOBEC3G (DNA dC->dU-editing enzyme APOBEC-3G): involved in, ISS
- MYD88: involved in, ISS
- APOBEC3H: involved in, ISS

dendrite development (biological process, GO:0016358)
- PAK3: involved in, ISS

dendritic spine morphogenesis (biological process, GO:0060997)
- PAK3: involved in, ISS

detection of lipopolysaccharide (biological process, GO:0032497)
- TLR4 (Toll-like receptor 4): involved in, ISS

determination of left/right symmetry (biological process, GO:0007368)
- DNAAF4: involved in, ISS

embryo implantation (biological process, GO:0007566)
- SOD1: involved in, ISS

endocardial cushion morphogenesis (biological process, GO:0003203)
- SOX9: involved in, ISS

endothelial cell activation (biological process, GO:0042118)
- PPIA: involved in, ISS

epidermal growth factor receptor signaling pathway (biological process, GO:0007173)
- SOX9: involved in, ISS

epithelial cell proliferation involved in prostatic bud elongation (biological process, GO:0060517)
- SOX9: involved in, ISS

epithelial to mesenchymal transition (biological process, GO:0001837)
- SOX9: involved in, ISS

establishment of epithelial cell apical/basal polarity (biological process, GO:0045198)
- OPHN1: involved in, ISS

exocytosis (biological process, GO:0006887)
- PRSS12 (Neurotrypsin): involved in, ISS

exploration behavior (biological process, GO:0035640)
- HTR1A: involved in, ISS

gap junction-mediated intercellular transport (biological process, GO:1990349)
- GJB2: involved in, ISS

gliogenesis (biological process, GO:0042063)
- NDUFS2: involved in, ISS

glucose homeostasis (biological process, GO:0042593)
- BGLAP: involved in, ISS

glutathione metabolic process (biological process, GO:0006749)
- SOD1: involved in, ISS

glycoprotein biosynthetic process (biological process, GO:0009101)
- FUT2 (Galactoside alpha-(1,2)-fucosyltransferase 2): involved in, ISS

glycosphingolipid biosynthetic process (biological process, GO:0006688)
- FUT6 (4-galactosyl-N-acetylglucosaminide 3-alpha-L-fucosyltransferase FUT6): involved in, ISS

gonad development (biological process, GO:0008406)
- NR0B1: involved in, ISS

growth plate cartilage chondrocyte growth (biological process, GO:0003430)
- SOX9: involved in, ISS

hair follicle development (biological process, GO:0001942)
- SOX9: involved in, ISS

heart contraction (biological process, GO:0060047)
- SOD1: involved in, ISS

heart valve development (biological process, GO:0003170)
- SOX9: involved in, ISS

heart valve morphogenesis (biological process, GO:0003179)
- SOX9: involved in, ISS

hematopoietic stem cell differentiation (biological process, GO:0060218)
- MEOX1 (Homeobox protein MOX-1): involved in, ISS

hematopoietic stem cell proliferation (biological process, GO:0071425)
- ANG: involved in, ISS

high-density lipoprotein particle assembly (biological process, GO:0034380)
- APOE: involved in, ISS

host-mediated suppression of viral genome replication (biological process, GO:0044828)
- APOBEC3H: involved in, ISS

hydrogen peroxide biosynthetic process (biological process, GO:0050665)
- SOD1: involved in, ISS

innate immune response (biological process, GO:0045087)
- DEFB118: involved in, ISS

inner dynein arm assembly (biological process, GO:0036159)
- DNAAF4: involved in, ISS

intermediate-density lipoprotein particle clearance (biological process, GO:0071831)
- APOE: involved in, ISS

intestinal absorption (biological process, GO:0050892)
- LEP: involved in, ISS

intestinal epithelial structure maintenance (biological process, GO:0060729)
- SOX9: involved in, ISS

intracellular iron ion homeostasis (biological process, GO:0006879)
- SOD1: involved in, ISS
- MYC: involved in, ISS

intracellular monoatomic ion homeostasis (biological process, GO:0006873)
- RHAG: involved in, ISS

intracellular protein localization (biological process, GO:0008104)
- NR0B1: involved in, ISS

keratinocyte differentiation (biological process, GO:0030216)
- IVL (Involucrin): involved in, ISS

killing of cells of another organism (biological process, GO:0031640)
- DEFB118: involved in, ISS; involved in, ISS in interaction with taxon 83333

layer formation in cerebral cortex (biological process, GO:0021819)
- ADGRG1: involved in, ISS

learning or memory (biological process, GO:0007611)
- BGLAP: involved in, ISS

leptin-mediated signaling pathway (biological process, GO:0033210)
- LEP: involved in, ISS

leukocyte chemotaxis (biological process, GO:0030595)
- PPIA: involved in, ISS

leukocyte tethering or rolling (biological process, GO:0050901)
- SELL: involved in, ISS

lipoprotein biosynthetic process (biological process, GO:0042158)
- APOE: involved in, ISS

lipoxygenase pathway (biological process, GO:0019372)
- GPX4: involved in, ISS
- GPX1: involved in, ISS

locomotory behavior (biological process, GO:0007626)
- SOD1: involved in, ISS

low-density lipoprotein particle receptor catabolic process (biological process, GO:0032802)
- PCSK9 (Proprotein convertase subtilisin/kexin type 9): involved in, ISS

mRNA transcription by RNA polymerase II (biological process, GO:0042789)
- C5AR1 (C5a anaphylatoxin chemotactic receptor 1): involved in, ISS

macrophage activation (biological process, GO:0042116)
- TLR4: involved in, ISS PMID:10835634

male germ-line sex determination (biological process, GO:0019100)
- SOX9: involved in, ISS

male gonad development (biological process, GO:0008584)
- SOX9: involved in, ISS
- NR0B1: involved in, ISS

male meiosis I (biological process, GO:0007141)
- ZSCAN21 (Zinc finger and SCAN domain-containing protein 21): involved in, ISS

mast cell activation (biological process, GO:0045576)
- MRGPRX2: involved in, ISS

mast cell degranulation (biological process, GO:0043303)
- MRGPRX2: involved in, ISS

melanin biosynthetic process (biological process, GO:0042438)
- ASIP (Agouti-signaling protein): involved in, ISS

melanosome organization (biological process, GO:0032438)
- APOE: involved in, ISS

metanephric nephron tubule formation (biological process, GO:0072289)
- SOX9: involved in, ISS

microtubule cytoskeleton organization (biological process, GO:0000226)
- MAPT (Microtubule-associated protein tau): involved in, ISS

middle ear morphogenesis (biological process, GO:0042474)
- GSC (Homeobox protein goosecoid): involved in, ISS

mitochondrial electron transport, NADH to ubiquinone (biological process, GO:0006120)
- MT-ND6 (NADH-ubiquinone oxidoreductase chain 6): involved in, ISS
- NDUFS7 (NADH dehydrogenase [ubiquinone] iron-sulfur protein 7, mitochondrial): involved in, ISS
- MT-ND4 (NADH-ubiquinone oxidoreductase chain 4): involved in, ISS
- MT-ND1 (NADH-ubiquinone oxidoreductase chain 1): involved in, ISS
- NDUFV2 (NADH dehydrogenase [ubiquinone] flavoprotein 2, mitochondrial): involved in, ISS
- MT-ND5 (NADH-ubiquinone oxidoreductase chain 5): involved in, ISS
- MT-ND3 (NADH-ubiquinone oxidoreductase chain 3): involved in, ISS
- NDUFS2: involved in, ISS
- NDUFV1 (NADH dehydrogenase [ubiquinone] flavoprotein 1, mitochondrial): involved in, ISS
- NDUFS8 (NADH dehydrogenase [ubiquinone] iron-sulfur protein 8, mitochondrial): involved in, ISS
- NDUFS3 (NADH dehydrogenase [ubiquinone] iron-sulfur protein 3, mitochondrial): involved in, ISS
- NDUFS1: involved in, ISS

mitochondrial respiratory chain complex I assembly (biological process, GO:0032981)
- MT-ND6: involved in, ISS
- NDUFS7: involved in, ISS
- NDUFAF1 (Complex I intermediate-associated protein 30, mitochondrial): involved in, ISS
- MT-ND4: involved in, ISS
- MT-ND1: involved in, ISS
- MT-ND5: involved in, ISS
- NDUFS2: involved in, ISS
- NDUFS5 (NADH dehydrogenase [ubiquinone] iron-sulfur protein 5): involved in, ISS
- NDUFS8: involved in, ISS
- NDUFS3: involved in, ISS
- NDUFS1: involved in, ISS
- NDUFA6 (NADH dehydrogenase [ubiquinone] 1 alpha subcomplex subunit 6): involved in, ISS
- NDUFS4: involved in, ISS

mitochondrion distribution (biological process, GO:0048311)
- MSTO1 (Protein misato homolog 1): involved in, ISS

mitochondrion organization (biological process, GO:0007005)
- MSTO1: involved in, ISS

morphogenesis of a branching epithelium (biological process, GO:0061138)
- SOX9: involved in, ISS

muscle cell cellular homeostasis (biological process, GO:0046716)
- SOD1: involved in, ISS

myeloid cell homeostasis (biological process, GO:0002262)
- SOD1: involved in, ISS

myoblast migration involved in skeletal muscle regeneration (biological process, GO:0014839)
- MSTN (Growth/differentiation factor 8): involved in, ISS

negative regulation of D-glucose import across plasma membrane (biological process, GO:0046325)
- LEP: involved in, ISS

negative regulation of DNA-templated transcription (biological process, GO:0045892)
- TWIST1 (Twist-related protein 1): involved in, ISS
- SOX9: involved in, ISS
- NDUFA13 (NADH dehydrogenase [ubiquinone] 1 alpha subcomplex subunit 13): involved in, ISS
- NR0B1: involved in, ISS
- Q15JD9 (Protein PML): involved in, ISS

negative regulation of T cell mediated cytotoxicity (biological process, GO:0001915)
- KLRD1 (Natural killer cells antigen CD94): involved in, ISS

negative regulation of adenylate cyclase-activating G protein-coupled receptor signaling pathway (biological process, GO:0106072)
- ASIP: involved in, ISS

negative regulation of amyloid fibril formation (biological process, GO:1905907)
- APOE: involved in, ISS

negative regulation of angiogenesis (biological process, GO:0016525)
- Q15JD9: involved in, ISS

negative regulation of apoptotic process (biological process, GO:0043066)
- SOX9: involved in, ISS
- ANG: involved in, ISS
- MYC: involved in, ISS

negative regulation of appetite by leptin-mediated signaling pathway (biological process, GO:0038108)
- LEP: involved in, ISS

negative regulation of autophagy (biological process, GO:0010507)
- LEP: involved in, ISS

negative regulation of axonogenesis (biological process, GO:0050771)
- GDI1: involved in, ISS

negative regulation of biomineral tissue development (biological process, GO:0070168)
- SOX9: involved in, ISS

negative regulation of bone development (biological process, GO:1903011)
- BGLAP: involved in, ISS

negative regulation of canonical Wnt signaling pathway (biological process, GO:0090090)
- SOX9: involved in, ISS

negative regulation of cell adhesion (biological process, GO:0007162)
- DEFB118: involved in, ISS

negative regulation of cell division (biological process, GO:0051782)
- MYC: involved in, ISS

negative regulation of cell growth (biological process, GO:0030308)
- Q15JD9: involved in, ISS

negative regulation of cell population proliferation (biological process, GO:0008285)
- ADGRG1: involved in, ISS

negative regulation of chondrocyte differentiation (biological process, GO:0032331)
- SOX9: involved in, ISS

negative regulation of complement activation (biological process, GO:0045916)
- CD55 (Complement decay-accelerating factor): involved in, ISS

negative regulation of epithelial cell proliferation (biological process, GO:0050680)
- SOX9: involved in, ISS

negative regulation of exocytosis (biological process, GO:0045920)
- IL1RAPL1 (Interleukin-1 receptor accessory protein-like 1): involved in, ISS

negative regulation of fatty acid biosynthetic process (biological process, GO:0045717)
- BRCA1 (Breast cancer type 1 susceptibility protein homolog): involved in, ISS

negative regulation of fatty acid oxidation (biological process, GO:0046322)
- SOX9: involved in, ISS

negative regulation of ferroptosis (biological process, GO:0110076)
- ADGRG1: involved in, ISS
- GPX4: involved in, ISS

negative regulation of immune system process (biological process, GO:0002683)
- SOX9: involved in, ISS

negative regulation of intracellular steroid hormone receptor signaling pathway (biological process, GO:0033144)
- NR0B1: involved in, ISS

negative regulation of lipopolysaccharide-mediated signaling pathway (biological process, GO:0031665)
- DEFB118: involved in, ISS

negative regulation of monocyte differentiation (biological process, GO:0045656)
- MYC: involved in, ISS

negative regulation of myoblast differentiation (biological process, GO:0045662)
- SOX9: involved in, ISS

negative regulation of myoblast proliferation (biological process, GO:2000818)
- MSTN: involved in, ISS

negative regulation of natural killer cell mediated cytotoxicity (biological process, GO:0045953)
- KLRD1: involved in, ISS

negative regulation of neuron apoptotic process (biological process, GO:0043524)
- SOD1: involved in, ISS

negative regulation of neuron migration (biological process, GO:2001223)
- ADGRG1: involved in, ISS

negative regulation of ossification (biological process, GO:0030279)
- SOX9: involved in, ISS

negative regulation of osteoblast differentiation (biological process, GO:0045668)
- SOX9: involved in, ISS

negative regulation of oxidative stress-induced intrinsic apoptotic signaling pathway (biological process, GO:1902176)
- PPIA: involved in, ISS

negative regulation of photoreceptor cell differentiation (biological process, GO:0046533)
- SOX9: involved in, ISS

negative regulation of protein K48-linked ubiquitination (biological process, GO:0061944)
- PPIA: involved in, ISS

negative regulation of protein kinase activity (biological process, GO:0006469)
- PPIA: involved in, ISS

negative regulation of protein phosphorylation (biological process, GO:0001933)
- PPIA: involved in, ISS
